DRP2 (Homo sapiens): relations recorded in curated interaction databases

DRP2 interacts with DAG1 (BioGRID/HPRD) [PMID 11430802]; DISC1 (IntAct) [PMID 31413325]; DMD (HPRD) [PMID 11430802]; DTNA (IntAct/BioGRID/HPRD) [PMID 10767429]; HNRNPK (IntAct/BioGRID) [PMID 30021884]; NR3C1 (BioGRID) [PMID 31182584]; PRX (BioGRID/HPRD) [PMID 11430802]; UTRN (HPRD) [PMID 10767429, 11430802].